Organism: Homo sapiens
Source: Harmonizome dataset CTD Gene-Chemical Interactions
Set type: chemical
Association: gene-chemical associations by manual literature curation
Measurement: association by literature curation

Genes (23):
- CASP3 (caspase 3)
- INS (insulin)
- ICAM1 (intercellular adhesion molecule 1)
- LPL (lipoprotein lipase)
- PTGS2 (prostaglandin-endoperoxide synthase 2)
- LEP (leptin)
- TNF (tumor necrosis factor)
- TP53 (tumor protein p53)
- ESR1 (estrogen receptor 1)
- BAX (BCL2 associated X, apoptosis regulator)
- CASP8 (caspase 8)
- GSK3B (glycogen synthase kinase 3 beta)
- PIK3R1 (phosphoinositide-3-kinase regulatory subunit 1)
- ADGRE1 (adhesion G protein-coupled receptor E1)
- IL6 (interleukin 6)
- GADD45A (growth arrest and DNA damage inducible alpha)
- RXRA (retinoid X receptor alpha)
- PPARA (peroxisome proliferator activated receptor alpha)
- BCL2 (BCL2 apoptosis regulator)
- MMP2 (matrix metallopeptidase 2)
- ADIPOQ (adiponectin, C1Q and collagen domain containing)
- GCLC (glutamate-cysteine ligase catalytic subunit)
- PPARG (peroxisome proliferator activated receptor gamma)

Gene list: Linoleic Acids, Conjugated
Link: http://ctdbase.org/detail.go?type=chem&acc=D044243
